MUC19
Homo sapiens, Harmonizome dataset Pathway Commons Protein-Protein Interactions

mucin 19, oligomeric. This gene encodes a member of the gel-forming mucin protein family. Mucin family members are glycoproteins that have tandem repeats which are extensively O-glycosylated. The structural features of mucin proteins are responsible for the gel-like properties of mucus. The encoded protein may be involved in disruption of the ocular surface in Sjogren syndrome. [provided by RefSeq, Apr 2014] (NCBI Entrez Gene Database, 283463)

Link: http://www.ncbi.nlm.nih.gov/gene/283463
Set type: interacting protein
Association: protein-protein associations from low-throughput or high-throughput protein-protein interaction data
Measurement: association by data aggregation

Genes (46):
GALNT12, GALNTL5, B3GNT8, ST6GALNAC4, B4GALT6, B3GNT2, GALNT8, GALNT7, GALNT4, GALNT9, GCNT3, GALNT17, GALNT3, ST3GAL4, GCNT7, ST3GAL1, GALNT16, GALNT13, GALNT2, ST3GAL2, C1GALT1C1, B3GNT5, B3GNT9, B3GNT3, GALNT15,
GALNT11, ST6GALNAC2, QTGAL, B3GNT6, ST6GALNAC3, GALNT10, B3GNT4, B3GNT7, GALNT1, GALNT18, GCNT2P1, GALNTL6, B4GALT5, C1GALT1, GALNT14, GALNT5, GCNT1, GCNT4, GALNT6, ST6GAL1, ST3GAL3
